# sphinganine metabolic process

Organism: Mus musculus
Source: Gene Ontology annotations
Aspect: biological process
Evidence codes: IBA biological aspect of ancestor; IDA direct assay; IGI genetic interaction

The chemical reactions and pathways involving sphinganine, D-erythro-2-amino-1,3-octadecanediol.

Genes annotated directly (1):
- Degs2 (delta 4-desaturase, sphingolipid 2): acts upstream of or within, IGI with SGD:S000002705 PMID:11937514; IDA PMID:16571104 | involved in, IBA

Further genes annotated to more specific terms (2):
- Sptlc2 (serine palmitoyltransferase, long chain base subunit 2)
- Sptlc1 (serine palmitoyltransferase, long chain base subunit 1)

Identifier: GO:0006667
Synonyms: dihydrosphingosine metabolic process; dihydrosphingosine metabolism; sphinganine metabolism
Parent terms: is a diol metabolic process; is a sphingoid metabolic process
Child terms with annotated genes: sphinganine biosynthetic process (2)
